ACVR1C (activin A receptor type 1C)
Homo sapiens, KEA3, HIPPIE library

Content: binding partners from HIPPIE

Interacting proteins (7):
- SMAD3 (SMAD family member 3)
- INHBB (inhibin subunit beta B)
- CRIPTO (cripto, EGF-CFC family member)
- SMAD4 (SMAD family member 4)
- HSP90AA1 (heat shock protein 90 alpha family class A member 1)
- HSP90AB1 (heat shock protein 90 alpha family class B member 1)
- ACVR1 (activin A receptor type 1)
